Set: primary congenital glaucoma
Species: Homo sapiens
Database: Harmonizome dataset GWASdb SNP-Phenotype Associations
Description: Xref MGI. (Human Disease Ontology, DOID_0050593)
Link: http://jjwanglab.org/gwasdb/gwasdb2/gwasdb2/go_trait/HP:0008007
Set type: phenotype
Association: gene-phenotype associations by manual GWAS curation
Measurement: genetic association by data aggregation from genome-wide association and other genetic association studies

Genes (16):
- GAS7 (growth arrest specific 7)
- TMCO1 (transmembrane and coiled-coil domains 1)
- FAT3 (FAT atypical cadherin 3)
- PKHD1 (PKHD1 ciliary IPT domain containing fibrocystin/polyductin)
- SLC30A8 (solute carrier family 30 member 8)
- PDE7B (phosphodiesterase 7B)
- LRRC4C (leucine rich repeat containing 4C)
- CSF1R (colony stimulating factor 1 receptor)
- BMPR1A (bone morphogenetic protein receptor type 1A)
- RBFOX1 (RNA binding fox-1 homolog 1)
- FOXP1 (forkhead box P1)
- LOC100147773
- SATB1 (SATB homeobox 1)
- AFAP1 (actin filament associated protein 1)
- CRMP1 (collapsin response mediator protein 1)
- ATP8B5P (ATPase phospholipid transporting 8B5, pseudogene)
